# regulatory ncRNA-mediated post-transcriptional gene silencing

Organism: Candida albicans SC5314
Source: Gene Ontology annotations
Aspect: biological process
Evidence codes: IMP mutant phenotype; TAS traceable author statement

A posttranscriptional gene silencing pathway in which regulatory RNAs elicit silencing of specific target genes, either by mRNA destabilization or inhibition of translation.

Genes annotated directly (2):
- AGO1 (Ago1p): acts upstream of or within, TAS PMID:19745116; IMP PMID:38625945
- DCR1 (ribonuclease III): acts upstream of or within, IMP PMID:38625945

Identifier: GO:0035194
Synonyms: ncRNA-mediated post-transcriptional gene silencing; posttranscriptional gene silencing by RNA; RNA-dependent post-transcriptional gene silencing; RNA-mediated post-transcriptional gene silencing; RNA-mediated posttranscriptional gene silencing
Parent terms: is a post-transcriptional gene silencing; is a regulatory ncRNA-mediated gene silencing
